Organism: Mus musculus
Source: miEAA, miRWalk GO mature

microRNAs (14):
mmu-let-7b-5p, mmu-miR-136-5p, mmu-miR-149-5p, mmu-miR-181a-5p, mmu-miR-223-3p, mmu-miR-24-3p, mmu-miR-26a-5p, mmu-miR-30e-5p, mmu-miR-324-3p, mmu-miR-340-5p, mmu-miR-425-5p, mmu-miR-758-3p, mmu-miR-7b-5p, mmu-miR-9-5p

microRNA set: GO0032279 asymmetric synapse
